Gene set: 16473350-Table1
Species: Homo sapiens
Database: Harmonizome dataset GeneSigDB Published Gene Signatures
Study: PMID:16473350
Link: http://genesigdb.org/genesigdb/signaturedetail.jsp?signatureId=16473350-Table1
Set type: PubMedID
Association: gene-PubMedID associations by PubMedID of publication reporting gene signature
Measurement: association by data aggregation

Genes (52):
- ALDH1A1 (aldehyde dehydrogenase 1 family member A1)
- ARHGAP6 (Rho GTPase activating protein 6)
- ATXN7L1 (ataxin 7 like 1)
- BCL2L2 (BCL2 like 2)
- BDNF (brain derived neurotrophic factor)
- CADPS2 (calcium dependent secretion activator 2)
- CALB1 (calbindin 1)
- CBLN1 (cerebellin 1 precursor)
- CEP55 (centrosomal protein 55)
- CHRNA7 (cholinergic receptor nicotinic alpha 7 subunit)
- CLDN11 (claudin 11)
- COBLL1 (cordon-bleu WH2 repeat protein like 1)
- COPG2 (coat protein complex I subunit gamma 2)
- CORIN (corin, serine peptidase)
- DLK1 (delta like non-canonical Notch ligand 1)
- DRD2 (dopamine receptor D2)
- EPHA5 (EPH receptor A5)
- ERBB4 (erb-b2 receptor tyrosine kinase 4)
- FOXA1 (forkhead box A1)
- FOXB1 (forkhead box B1)
- GABRB1 (gamma-aminobutyric acid type A receptor subunit beta1)
- GRM8 (glutamate metabotropic receptor 8)
- IGF1 (insulin like growth factor 1)
- IL17RC (interleukin 17 receptor C)
- ISCA1 (iron-sulfur cluster assembly 1)
- KCNJ6 (potassium inwardly rectifying channel subfamily J member 6)
- MYRIP (myosin VIIA and Rab interacting protein)
- NEBL (nebulette)
- NR4A2 (nuclear receptor subfamily 4 group A member 2)
- NUP62CL (nucleoporin 62 C-terminal like)
- PAQR6 (progestin and adipoQ receptor family member 6)
- PCDH11Y (protocadherin 11 Y-linked)
- PHLDA1 (pleckstrin homology like domain family A member 1)
- PITX2 (paired like homeodomain 2)
- PITX3 (paired like homeodomain 3)
- PLS3 (plastin 3)
- PPEF2 (protein phosphatase with EF-hand domain 2)
- PPP1R3C (protein phosphatase 1 regulatory subunit 3C)
- QSER1 (glutamine and serine rich 1)
- RBMS1 (RNA binding motif single stranded interacting protein 1)
- RCAN2 (regulator of calcineurin 2)
- RET (ret proto-oncogene)
- RRAS2 (RAS related 2)
- SCARB2 (scavenger receptor class B member 2)
- SLC17A6 (solute carrier family 17 member 6)
- SLC18A2 (solute carrier family 18 member A2)
- SLC6A3 (solute carrier family 6 member 3)
- SNCA (synuclein alpha)
- STK17A (serine/threonine kinase 17a)
- TH (tyrosine hydroxylase)
- TRIM9 (tripartite motif containing 9)
- UBE2D1 (ubiquitin conjugating enzyme E2 D1)
